Organism: Homo sapiens
Source: Enrichr library Rummagene signatures
Set type: gene sets mined from supplementary tables of open-access papers
Resource: https://rummagene.com/

Labelled down (47):
IL33R, NEIL3, RCSD1, SYK, CDK6, FCER1G, SCAP, HMOX1, CCR1, TCF19, CKLF, CCDC39, TLR6, INHBA, IRF5, TGIF1, WARS1, CASP5, SLC30A1, CREG1, CDK1, CASP4, MTSS1, BID, RRM2,
IFNGR1, BCL10, DCBLD2, CD48, APOBEC1, LIPA, WFDC2, VAT1, IFI30, CENPA, LYN, GCA, CCL20, CDH1, LYL1, SEC14L1, ITGAM, THBD, DUSP4, ITGA6, EPS15, PTPN6

Gene list: PMC7889351-6664453.f1.docx-24-Down Regulated Genes In LIUS-treated Bone Marrow Cells 6
Study: PMC7889351
